Organism: Homo sapiens
Source: Harmonizome dataset DGIdb Drug Targets 2026
Set type: drug
Association: protein-drug associations by data aggregation and curation
Measurement: association by data aggregation

Genes (33):
GNAQ, GNA11, RIT1, DDX43, CIC, NF1, MAP2K1, STK11, NF2, BRAF, MAP2K5, MAP2K6, MAP2K3, KRAS, MAP2K7, NRAS, MAP2K2, MAP2K4, HRAS, ERBB3, EML4, ROS1, MITF, FGFR2, ATM,
ALK, PTEN, JAK3, FGFR3, PIK3CA, MET, FGFR1, TP53

Gene list: SELUMETINIB
Link: https://dgidb.org/results?searchType=drug&searchTerms=SELUMETINIB
